microRNA set: KIFAP3
Species: Homo sapiens
Database: miEAA, NPInter mature

microRNAs (10):
- hsa-miR-520d-5p
- hsa-miR-520a-5p
- hsa-miR-373-3p
- hsa-miR-9-5p
- hsa-miR-302a-3p
- hsa-miR-876-5p
- hsa-miR-372-3p
- hsa-miR-495-3p
- hsa-miR-5688
- hsa-miR-425-5p
